Organism: Rattus norvegicus
Source: miEAA, miRWalk GO mature

microRNAs (1):
rno-miR-34a-5p

microRNA set: GO0030334 regulation of cell migration
